negative regulation of calcium-mediated signaling
Macaca mulatta, Gene Ontology annotations

Any process that stops, prevents, or reduces the frequency, rate or extent of calcium-mediated signaling.

Identifier: GO:0050849
Synonyms: down regulation of calcium-mediated signaling; down-regulation of calcium-mediated signaling; downregulation of calcium-mediated signaling; negative regulation of calcium-mediated signalling
Parent terms: is a regulation of calcium-mediated signaling; is a negative regulation of intracellular signal transduction
Regulates: negatively regulates calcium-mediated signaling
Child terms with annotated genes: negative regulation of calcineurin-mediated signaling (12)
Aspect: biological process
Evidence codes: IEA electronic annotation

Genes annotated directly: involved in, IEA (6):
- CD22 (CD22 molecule)
- FKBP1B (FKBP prolyl isomerase 1B)
- INPP5A (inositol polyphosphate-5-phosphatase A)
- ITPR1 (inositol 1,4,5-trisphosphate receptor type 1)
- SLA2 (Src like adaptor 2)
- SLC24A4 (solute carrier family 24 member 4)

Further genes annotated to more specific terms (12):
PRNP, RCAN1, ATP2B4, FHL2, MYOZ2, CHP1, HOMER3, ACTN3, MYOZ1, DYRK2, HOMER2, GSK3B
